Organism: Homo sapiens
Source: GenCC gene-disease validity submissions

Genes (1):
- NEK9 (NIMA related kinase 9): moderate (autosomal recessive, Ambry Genetics); strong (autosomal recessive, Labcorp Genetics (formerly Invitae)) PMID:21271645 PMID:26633546; supportive (autosomal recessive, Orphanet) PMID:26908619; moderate (autosomal recessive, PanelApp Australia) PMID:21271645 PMID:26908619

Disease: NEK9-related lethal skeletal dysplasia
Identifier: MONDO:0014870
